# Human Inh L3-5 SST CDH3

Organism: Homo sapiens
Source: Enrichr library Allen Brain Atlas 10x scRNA 2021
Set type: marker genes of a cell type
Resource: https://portal.brain-map.org/

Up-regulated or higher (26):
ANXA4, ELFN1, ENPP1, FREM1, INSYN2B, ITGA1, JUND, KLF5, LOC105374122, LPIN2, MARCHF4, MCUB, MRPL41, NIPAL3, PPP4R4, PRKCQ, QRFPR, SLCO4C1, STAT5B, TGFBR3, TMEM200C, TMF1, VAT1L, VSTM2L, WNK3,
YPEL1

Down-regulated or lower (77):
- RBMX (RNA binding motif protein X-linked)
- LOC101928383
- LOC105377866
- TUSC3 (tumor suppressor candidate 3)
- MSI2 (musashi RNA binding protein 2)
- KCNH1 (potassium voltage-gated channel subfamily H member 1)
- PRKCA (protein kinase C alpha)
- ZNF385B (zinc finger protein 385B)
- SACS (sacsin molecular chaperone)
- PDE8A (phosphodiesterase 8A)
- HDAC9 (histone deacetylase 9)
- AFDN (afadin, adherens junction formation factor)
- DNAJC3 (DnaJ heat shock protein family (Hsp40) member C3)
- GPR155 (G protein-coupled receptor 155)
- ERBIN (erbb2 interacting protein)
- TULP4 (TUB like protein 4)
- MYO6 (myosin VI)
- SPATS2 (spermatogenesis associated serine rich 2)
- MBNL1 (muscleblind like splicing regulator 1)
- ATP2B2 (ATPase plasma membrane Ca2+ transporting 2)
- SLC8A3 (solute carrier family 8 member A3)
- DCLK2 (doublecortin like kinase 2)
- BKGD (beta-keto-L-gulonate decarboxylase)
- TTC28 (tetratricopeptide repeat domain 28)
- RIMBP2 (RIMS binding protein 2)
- ARGLU1 (arginine and glutamate rich 1)
- SAR1B (secretion associated Ras related GTPase 1B)
- SPAG16 (sperm associated antigen 16)
- HMGN3 (high mobility group nucleosomal binding domain 3)
- LOC105379072
- MIPOL1 (mirror-image polydactyly 1)
- NR2F1-AS1 (NR2F1 regulatory antisense RNA 1)
- NR3C2 (nuclear receptor subfamily 3 group C member 2)
- HECW1 (HECT, C2 and WW domain containing E3 ubiquitin protein ligase 1)
- MRPS25 (mitochondrial ribosomal protein S25)
- PMS1 (PMS1 homolog 1, mismatch repair system component)
- SYP (synaptophysin)
- KDM2B (lysine demethylase 2B)
- TMEM132D (transmembrane protein 132D)
- CSMD3 (CUB and Sushi multiple domains 3)
- GALNT17 (polypeptide N-acetylgalactosaminyltransferase 17)
- TRMT13 (tRNA methyltransferase 13)
- ANKRD26 (ankyrin repeat domain 26)
- FAM171B (family with sequence similarity 171 member B)
- MEF2C (myocyte enhancer factor 2C)
- PCSK2 (proprotein convertase subtilisin/kexin type 2)
- REPS1 (RALBP1 associated Eps domain containing 1)
- FYN (FYN proto-oncogene, Src family tyrosine kinase)
- ADAM23 (ADAM metallopeptidase domain 23)
- CLVS1 (clavesin 1)
- NAALADL2 (N-acetylated alpha-linked acidic dipeptidase like 2)
- PPM1H (protein phosphatase, Mg2+/Mn2+ dependent 1H)
- GABRA1 (gamma-aminobutyric acid type A receptor subunit alpha1)
- PRKCB (protein kinase C beta)
- TMEM132B (transmembrane protein 132B)
- TAFA2 (TAFA chemokine like family member 2)
- LRRC8B (leucine rich repeat containing 8 VRAC subunit B)
- GOLGA8B (golgin A8 family member B)
- DZIP1 (DAZ interacting zinc finger protein 1)
- ZEB1 (zinc finger E-box binding homeobox 1)
- ZBTB16 (zinc finger and BTB domain containing 16)
- PTPRE (protein tyrosine phosphatase receptor type E)
- CDC14B (cell division cycle 14B)
- NLGN2 (neuroligin 2)
- TBC1D24 (TBC1 domain family member 24)
- ZNF273 (zinc finger protein 273)
- TMEM232 (transmembrane protein 232)
- MIR124-1HG (MIR124-1 host gene)
- LOC105372733 (uncharacterized LOC105372733)
- C1orf21 (chromosome 1 open reading frame 21)
- PTPRS (protein tyrosine phosphatase receptor type S)
- GALNT13 (polypeptide N-acetylgalactosaminyltransferase 13)
- DOCK4 (dedicator of cytokinesis 4)
- CDKL5 (cyclin dependent kinase like 5)
- PCCA (propionyl-CoA carboxylase subunit alpha)
- SUSD4 (sushi domain containing 4)
- AK5 (adenylate kinase 5)
